hypomyelinating leukodystrophy 18
Homo sapiens, Alliance of Genome Resources disease annotations

A hypomyelinating leukodystrophy characterized by onset of global developmental delay in infancy or early childhood that has material basis in homozygous or compound heterozygous mutation in the DEGS1 gene on chromosome 1q42.

Identifier: DOID:0070399
Synonyms: DEGS1-RELATED CONDITION; HLD18
Parent terms: is a autosomal recessive disease; is a hypomyelinating leukodystrophy
Evidence codes: IAGP association of genotype and phenotype

Associated genes (1):
- DEGS1 (delta 4-desaturase, sphingolipid 1): implicated, IAGP
